# cyclic-nucleotide phosphodiesterase activity

Organism: Escherichia coli K-12
Source: Gene Ontology annotations
Aspect: molecular function
Evidence codes: IDA direct assay; IEA electronic annotation

Catalysis of the reaction: a nucleoside cyclic phosphate + H2O = a nucleoside phosphate.

Genes annotated directly (2):
- cpdA (cAMP phosphodiesterase): enables, IEA
- cca (fused CCA tRNA nucleotidyltransferase/phosphohydrolase): enables, IDA PMID:18226598; IEA

Further genes annotated to more specific terms (2):
cpdB, thpR

Identifier: GO:0004112
Parent terms: is a phosphoric diester hydrolase activity
Child terms with annotated genes: 2',3'-cyclic-nucleotide 3'-phosphodiesterase activity (1); 3',5'-cyclic-nucleotide phosphodiesterase activity (1); 2',3'-cyclic-nucleotide 2'-phosphodiesterase activity (1)
